# Thrombotic Microangiopathies

Organism: Rattus norvegicus
Source: Rat Genome Database disease ontology annotations
Evidence codes: IDA direct assay; IEP expression pattern; IMP mutant phenotype; ISO sequence orthology

Diseases that result in THROMBOSIS in MICROVASCULATURE. The two most prominent diseases are PURPURA, THROMBOTIC THROMBOCYTOPENIC; and HEMOLYTIC-UREMIC SYNDROME. Multiple etiological factors include VASCULAR ENDOTHELIAL CELL damage due to SHIGA TOXIN; FACTOR H deficiency; and aberrant VON WILLEBRAND FACTOR formation.

Genes annotated directly (15):
- Adamts13 (ADAM metallopeptidase with thrombospondin type 1 motif, 13): IMP PMID:41915891; ISO from CTD PMID:14625834
- Adamts13<em1Soar>: IMP PMID:41915891
- C3 (complement C3): treatment, IDA PMID:11532096
- Cfh (complement factor H): ISO PMID:18557729
- Cfi (complement factor I): ISO PMID:18557729; ISO from ClinVar PMID:25741868
- Cpb2 (carboxypeptidase B2): ISO PMID:17327284
- F3 (coagulation factor III, tissue factor): ISO PMID:19535796
- Fgg (fibrinogen gamma chain): ISO PMID:17038160
- Gp6 (glycoprotein 6): ISO PMID:24325877
- Itgb3 (integrin subunit beta 3): ISO PMID:18234279
- Mthfr (methylenetetrahydrofolate reductase): susceptibility, ISO PMID:19448163
- Nos2 (nitric oxide synthase 2): IEP PMID:10908153
- Nos3 (nitric oxide synthase 3): IEP PMID:10908153
- Vegfa (vascular endothelial growth factor A): ISO from CTD PMID:22808199
- Vwf (von Willebrand factor): ISO PMID:20439183 | disease progression, ISO PMID:21153061

Further genes annotated to more specific terms (81):
- Abcc2 (ATP binding cassette subfamily C member 2)
- Alb (albumin)
- Ap3b1 (adaptor related protein complex 3 subunit beta 1)
- Ap4m1 (adaptor related protein complex 4 subunit mu 1)
- Baat (bile acid CoA:amino acid N-acyltransferase)
- C1galt1c1 (C1GALT1-specific chaperone 1)
- C2 (complement C2)
- C3ar1 (complement C3a receptor 1)
- Ccl2 (C-C motif chemokine ligand 2)
- Ccl3 (C-C motif chemokine ligand 3)
- Cd36 (CD36 molecule)
- Cd40 (CD40 molecule)
- Cd40lg (CD40 ligand)
- Cd46 (CD46 molecule)
- Cd86 (CD86 molecule)
- Cfb (complement factor B)
- Cfhr1 (complement factor H-related 1)
- Col4a3 (collagen type IV alpha 3 chain)
- Col4a4 (collagen type IV alpha 4 chain)
- Col4a5 (collagen type IV alpha 5 chain)
- Dgke (diacylglycerol kinase epsilon)
- Dnmt3a (DNA methyltransferase 3 alpha)
- Dnmt3b (DNA methyltransferase 3 beta)
- Dock8 (dedicator of cytokinesis 8)
- Dpyd (dihydropyrimidine dehydrogenase)
- Epo (erythropoietin)
- F2 (coagulation factor II, thrombin)
- Fas (Fas cell surface death receptor)
- Fcgr2a (Fc gamma receptor 2A)
- Fcgr2b (Fc gamma receptor 2B)
- Fcgr3a (Fc gamma receptor 3A)
- Fos (Fos proto-oncogene, AP-1 transcription factor subunit)
- Gp1ba (glycoprotein Ib platelet subunit alpha)
- Gp9 (glycoprotein IX (platelet))
- Gstm1 (glutathione S-transferase mu 1)
- Gstt1 (glutathione S-transferase theta 1)
- Hp (haptoglobin)
- Ikzf1 (IKAROS family zinc finger 1)
- Il10 (interleukin 10)
- Il18 (interleukin 18)
- Il1a (interleukin 1 alpha)
- Il1b (interleukin 1 beta)
- Il1rl1 (interleukin 1 receptor-like 1)
- Il1rn (interleukin 1 receptor antagonist)
- Il2 (interleukin 2)
- Il4 (interleukin 4)
- Il6 (interleukin 6)
- Itga2b (integrin subunit alpha 2b)
- Lamb2 (laminin subunit beta 2)
- Lpin2 (lipin 2)
- Lrba (LPS responsive beige-like anchor protein)
- Mbl2 (mannose binding lectin 2)
- Mir130a (microRNA 130a)
- Mir3581 (microRNA 3581)
- Mir409 (microRNA 409)
- Mmachc (metabolism of cobalamin associated C)
- Myh9 (myosin, heavy chain 9)
- Nfkb1 (nuclear factor kappa B subunit 1)
- Nphp4 (nephrocystin 4)
- Nqo1 (NAD(P)H quinone dehydrogenase 1)
- Pecam1 (platelet and endothelial cell adhesion molecule 1)
- Pf4 (platelet factor 4)
- Pkd1 (polycystin 1, transient receptor potential channel interacting)
- Pla2g7 (phospholipase A2 group VII)
- Pla2r1 (phospholipase A2 receptor 1)
- Plat (plasminogen activator, tissue type)
- Prf1 (perforin 1)
- Proc (protein C, inactivator of coagulation factors Va and VIIIa)
- Ptpn22 (protein tyrosine phosphatase, non-receptor type 22)
- RT1-Bb (RT1 class II, locus Bb)
- RT1-Db1 (RT1 class II, locus Db1)
- Slc35a2 (solute carrier family 35 member A2)
- Smarcal1 (SNF2 related chromatin remodeling annealing helicase 1)
- Socs1 (suppressor of cytokine signaling 1)
- Tfpi (tissue factor pathway inhibitor)
- Tgfb1 (transforming growth factor, beta 1)
- Thbd (thrombomodulin)
- Tmem67 (transmembrane protein 67)
- Tnf (tumor necrosis factor)
- Tnfrsf13b (TNF receptor superfamily member 13B)
- Tsen2 (tRNA splicing endonuclease subunit 2)

Identifier: DOID:9000326
Synonyms: thrombotic microangiopathy
Parent terms: is a thrombocytopenia
Child terms with annotated genes: hemolytic-uremic syndrome (46); Thrombocytopenic Purpura (54)
